Organism: Homo sapiens
Source: GenCC gene-disease validity submissions

Genes (1):
- PNPO (pyridoxamine 5'-phosphate oxidase): definitive (autosomal recessive, ClinGen) PMID:15772097 PMID:18485777; strong (autosomal recessive, Labcorp Genetics (formerly Invitae)) PMID:15772097 PMID:18024216; supportive (autosomal recessive, Orphanet) PMID:15772097; definitive (autosomal recessive, G2P) PMID:24266778 PMID:24645144; 1 more

Disease: pyridoxal phosphate-responsive seizures
Identifier: MONDO:0012407
